GO term: meiotic sister chromatid segregation
Species: Schizosaccharomyces pombe
Database: Gene Ontology annotations
Description: The cell cycle process in which sister chromatids are organized and then physically separated and randomly apportioned to two sets during the second division of the meiotic cell cycle.
Identifier: GO:0045144
Synonyms: meiosis II, chromosome segregation
Parent terms: is a sister chromatid segregation; is a meiotic chromosome segregation; is a chromosome organization involved in meiotic cell cycle; part of meiosis II
Child terms with annotated genes: meiotic metaphase II chromosome alignment (2)
Aspect: biological process
Evidence codes: EXP inferred from experiment; IBA biological aspect of ancestor; IMP mutant phenotype

Genes annotated directly (3):
- csm1 (microtubule-site clamp monopolin complex subunit Csm1/Pcs1): involved in, IMP PMID:12689592; IMP PMID:17627824; IBA
- mde4 (microtubule-site clamp monopolin complex subunit Mde4): involved in, IMP PMID:17627824
- sgo1 (shugoshin Sgo1): involved in, EXP PMID:14730319

Further genes annotated to more specific terms (2):
- hrk1 (haspin-like kinase Hrk1)
- pds5 (sister chromatid cohesion factor Pds5)
